Organism: Mus musculus
Source: MSigDB 2026.2.Mm, GO biological process

Members (16):
- Ahcy (S-adenosylhomocysteine hydrolase)
- Cbs (cystathionine beta-synthase)
- Cth (cystathionine gamma lyase)
- Eefsec (eukaryotic elongation factor, selenocysteine-tRNA-specific)
- Hnmt (histamine N-methyltransferase)
- Inmt (indolethylamine N-methyltransferase)
- Mat1a (methionine adenosyltransferase 1A)
- Pstk (phosphoseryl-tRNA kinase)
- Sars1 (seryl-tRNA synthetase 1)
- Scly (selenocysteine lyase)
- Secisbp2 (SECIS binding protein 2)
- Selenop (selenoprotein P)
- Sephs2 (selenophosphate synthetase 2)
- Sepsecs (Sep (O-phosphoserine) tRNA:Sec (selenocysteine) tRNA synthase)
- Tpmt (thiopurine methyltransferase)
- Txnrd1 (thioredoxin reductase 1)

Set: GOBP_SELENIUM_COMPOUND_METABOLIC_PROCESS
selenium compound metabolic process
Exact source: GO:0001887
